# iron ion transport

Organism: Xenopus laevis
Source: Gene Ontology annotations
Aspect: biological process
Evidence codes: IEA electronic annotation; ISS sequence or structural similarity

The directed movement of iron (Fe) ions into, out of or within a cell, or between cells, by means of some agent such as a transporter or pore.

Genes annotated directly (1):
- slc41a2.L (solute carrier family 41 member 2 L homeolog): acts upstream of or within, ISS

Genes annotated directly: acts upstream of or within, IEA (5):
fth1.2.L, fthi.S, fth1.L, fth1.S, MGC76132.L

Further genes annotated to more specific terms (9):
- scara5.S (scavenger receptor class A member 5 S homeolog)
- slc25a37.L (solute carrier family 25 (mitochondrial iron transporter), member 37 L homeolog)
- slc25a37.S (solute carrier family 25 (mitochondrial iron transporter), member 37 S homeolog)
- slc40a1.L (solute carrier family 40 (iron-regulated transporter), member 1 L homeolog)
- slc40a1.S (solute carrier family 40 (iron-regulated transporter), member 1 S homeolog)
- slc48a1.L (solute carrier family 48 (heme transporter), member 1 L homeolog)
- slc48a1.S (solute carrier family 48 (heme transporter), member 1 S homeolog)
- tfrc.L (transferrin receptor L homeolog)
- tfrc.S (transferrin receptor S homeolog)

Identifier: GO:0006826
Synonyms: iron transport
Parent terms: is a transition metal ion transport
Child terms with annotated genes: transferrin transport (2); iron ion transmembrane transport (5); iron coordination entity transport (2)
